# atrioventricular canal morphogenesis

Organism: Danio rerio
Source: Gene Ontology annotations
Aspect: biological process
Evidence codes: IMP mutant phenotype

The developmental process by which an atrioventricular canal is generated and organized.

Genes annotated directly (2):
- pou6f1 (POU class 6 homeobox 1): acts upstream of or within, IMP PMID:30444277
- rangrf (RAN guanine nucleotide release factor): acts upstream of or within, IMP PMID:33032360

Identifier: GO:1905222
Synonyms: atrial canal morphogenesis; atrio-ventricular canal morphogenesis; AV canal morphogenesis; AVC morphogenesis
Parent terms: is a anatomical structure morphogenesis; part of atrioventricular canal development
